acid pH resistance: decreased (hydrogen chloride)
Saccharomyces cerevisiae S288C, Saccharomyces Genome Database phenotype annotations

Parent terms: is a acid pH resistance: decreased

Genes whose perturbation gives this phenotype (26):
- BUD23 (18S rRNA (guanine1575-N7)-methyltransferase): null, homozygous diploid, systematic mutation set, pH 4.5 PMID:15334557
- BUD32 (serine/threonine protein kinase BUD32): null, classical genetics, pH 2.5 PMID:20043226
- CHC1 (clathrin heavy chain): null, classical genetics, pH 2.5 PMID:20043226
- GAL11 (Gal11p): null, homozygous diploid, systematic mutation set, pH 4.5 PMID:15334557
- GRR1 (SCF ubiquitin ligase complex subunit GRR1): null, homozygous diploid, systematic mutation set, pH 4.5 PMID:15334557
- HHY1 (Hhy1p): null, classical genetics, pH 2.5 PMID:20043226
- HIR2 (Hir2p): null, homozygous diploid, systematic mutation set, pH 4.5 PMID:15334557
- IZH2 (PAQR-type receptor): null, homozygous diploid, systematic mutation set, pH 4.5 PMID:15334557
- MAP1 (methionine aminopeptidase MAP1): null, homozygous diploid, systematic mutation set, pH 4.5 PMID:15334557
- PEP12 (SNAP receptor PEP12): reduction of function, classical genetics, low pH (pH 2.5 - 3.5) PMID:3049619
- RTS1 (protein phosphatase 2A regulatory subunit RTS1): null, homozygous diploid, systematic mutation set, pH 4.5 PMID:15334557
- SFB3 (Sfb3p): null, classical genetics, low pH (pH 3.8) PMID:10330397
- SFL1 (Sfl1p): null, homozygous diploid, systematic mutation set, pH 4.5 PMID:15334557
- SSN3 (cyclin-dependent serine/threonine protein kinase SSN3): null, homozygous diploid, systematic mutation set, pH 4.5 PMID:15334557
- SSN8 (cyclin-dependent protein serine/threonine kinase regulator SSN8): null, homozygous diploid, systematic mutation set, pH 4.5 PMID:15334557
- STI1 (Hsp90 cochaperone STI1): null, homozygous diploid, systematic mutation set, pH 4.5 PMID:15334557
- TML25 (palmitoyl-(protein) hydrolase): null, homozygous diploid, systematic mutation set, pH 4.5 PMID:15334557
- TPD3 (protein phosphatase 2A structural subunit TPD3): null, classical genetics, pH 2.5 PMID:20043226
- VPS34 (phosphatidylinositol 3-kinase VPS34): null, homozygous diploid, systematic mutation set, pH 4.5 PMID:15334557; null, classical genetics, pH 2.5 PMID:20043226
- VPS52 (Vps52p): null, classical genetics, pH 2.5 PMID:20043226
- VPS54 (Vps54p): null, classical genetics, pH 2.5 PMID:20043226
- YDC1 (alkaline dihydroceramidase): overexpression, classical genetics PMID:18500447
- YDR042C (uncharacterized protein): null, homozygous diploid, systematic mutation set, pH 4.5 PMID:15334557
- YLF2 (Ylf2p): null, homozygous diploid, systematic mutation set, pH 4.5 PMID:15334557
- YNR014W (uncharacterized protein): null, homozygous diploid, systematic mutation set, pH 4.5 PMID:15334557
- YOR050C: null, homozygous diploid, systematic mutation set, pH 4.5 PMID:15334557
